Ac-YR[CEH(pCl-dF)RWC]-NH2
Homo sapiens, Probes & Drugs

Targets (4):
- MC5R (melanocortin 5 receptor): cellular pActivity 7.38
- MC3R (melanocortin 3 receptor): cellular pActivity 8.51
- MC4R (melanocortin 4 receptor): biochemical pActivity 10.22; cellular pActivity 9.85
- MC1R (melanocortin 1 receptor): cellular pActivity 8.09
